Compound: OMIPALISIB
Species: Homo sapiens
Database: Probes & Drugs

Targets (18):
- PIK3C3 (phosphatidylinositol 3-kinase catalytic subunit type 3): biochemical pActivity 6.44
- PIK3R2 (phosphoinositide-3-kinase regulatory subunit 2): inhibitor; drug target
- PIK3CB (phosphatidylinositol-4,5-bisphosphate 3-kinase catalytic subunit beta): inhibitor; biochemical pActivity 6.89
- MTOR (mechanistic target of rapamycin kinase): inhibitor; biochemical pActivity 6.63
- RICTOR (RPTOR independent companion of MTOR complex 2): biochemical pActivity 9.52
- PIK3R5 (phosphoinositide-3-kinase regulatory subunit 5): inhibitor; drug target
- PIK3R3 (phosphoinositide-3-kinase regulatory subunit 3): inhibitor; drug target
- PDE4D (phosphodiesterase 4D): biochemical pActivity 5.75
- PIK3R1 (phosphoinositide-3-kinase regulatory subunit 1): biochemical pActivity 10.15
- IRAK3 (interleukin 1 receptor associated kinase 3): biochemical pActivity 5.52
- PIP4K2C (phosphatidylinositol-5-phosphate 4-kinase type 2 gamma): biochemical pActivity 5.86
- PIK3CD (phosphatidylinositol-4,5-bisphosphate 3-kinase catalytic subunit delta): inhibitor; biochemical pActivity 7.22
- PIK3CA (phosphatidylinositol-4,5-bisphosphate 3-kinase catalytic subunit alpha): inhibitor; biochemical pActivity 7.72; cellular pActivity 9.0
- RPTOR (regulatory associated protein of MTOR complex 1): biochemical pActivity 9.74
- MLST8 (MTOR associated protein MLST8): biochemical pActivity 9.74
- PIK3CG (phosphatidylinositol-4,5-bisphosphate 3-kinase catalytic subunit gamma): inhibitor, modulator; biochemical pActivity 7.62
- MAPKAP1 (MAPK associated protein 1): biochemical pActivity 9.52
- PRKDC (protein kinase, DNA-activated, catalytic subunit): biochemical pActivity 9.55
